InterPro Predicted Protein Domain Annotations
Organism: Homo sapiens
Source: Harmonizome
Protein domains predicted for gene products based on sequence similarity to known domain signatures

## Dyslexia-associated protein KIAA0319-like protein
Genes: KIAA0319L

## Succinate dehydrogenase [ubiquinone] cytochrome b small subunit, CybS
Genes: SDHD

## Transcription factor TFIIE alpha subunit, C-terminal
Genes: GTF2E1

## RNA polymerase Rpb1, domain 3
Genes: POLR1A, POLR2A, POLR3A

## DNA recombination/repair protein Rad51
Genes: RAD51

## Biotin carboxylase, C-terminal
Genes: ACACA, ACACB, MCCC1, PC, PCCA

## DNA polymerase epsilon, subunit B
Genes: POLE2

## Ribosome biogenesis protein BMS1/TSR1, C-terminal
Genes: BMS1, TSR1

## Folylpolyglutamate synthetase, conserved site
Genes: FPGS

## Multi antimicrobial extrusion protein
Genes: SLC47A1, SLC47A2

## Serine-tRNA synthetase, type1, N-terminal
Genes: SARS1, SARS2, TPR

## CDC48, N-terminal subdomain
Genes: NSF, AFG2A, VCP

## Beta-lactamase/transpeptidase-like
Genes: GLS, GLS2, LACTB

## Lariat debranching enzyme, C-terminal
Genes: DBR1

## IMP dehydrogenase/GMP reductase
Genes: GMPR, GMPR2, IMPDH1, IMPDH2

## D-Tyr tRNAtyr deacylase-like domain
Genes: DTD1, DTD2

## Ribosomal protein L21
Genes: MRPL21

## Potassium voltage-gated channel subfamily H member 2
Genes: KCNH2

## Ribosomal protein S27a
Genes: RPS27A

## Abnormal spindle-like microcephaly-associated protein
Genes: ASPM

## Breast carcinoma amplified sequence 3
Genes: BCAS3

## RNA 3'-terminal phosphate cyclase/enolpyruvate transferase, alpha/beta
Genes: RCL1, RTCA, USP15

## Rapamycin-insensitive companion of mTOR, N-terminal domain
Genes: RICTOR

## Myosin S1 fragment, N-terminal
Genes: MYH10, MYH11

## Peptidase M1, leukotriene A4 hydrolase, aminopeptidase C-terminal
Genes: AOPEP, LTA4H, RNPEP, RNPEPL1

## Dihydrofolate reductase conserved site
Genes: DHFR

## BING4, C-terminal domain
Genes: WDR46

## Junctional adhesion molecule-like
Genes: JAML

## RNA polymerase, subunit omega/K/RPB6
Genes: POLR2F

## FMRFamide-related peptide/Growth hormone-releasing peptide
Genes: NPVF

